Organism: Homo sapiens
Source: Enrichr library PFOCR Pathways 2023
Set type: genes read from a pathway figure of a published paper
Resource: https://pfocr.wikipathways.org/

Genes (24):
- AKT1 (AKT serine/threonine kinase 1)
- AKT2 (AKT serine/threonine kinase 2)
- EGF (epidermal growth factor)
- EGFR (epidermal growth factor receptor)
- ELK1 (ETS transcription factor ELK1)
- GRB2 (growth factor receptor bound protein 2)
- HIF1A (hypoxia inducible factor 1 subunit alpha)
- HSBP1 (heat shock factor binding protein 1)
- IGF1R (insulin like growth factor 1 receptor)
- IST1 (IST1 factor associated with ESCRT-III)
- JUN (Jun proto-oncogene, AP-1 transcription factor subunit)
- MTOR (mechanistic target of rapamycin kinase)
- PDK1 (pyruvate dehydrogenase kinase 1)
- PDPK1 (3-phosphoinositide dependent protein kinase 1)
- PTEN (phosphatase and tensin homolog)
- RAF1 (Raf-1 proto-oncogene, serine/threonine kinase)
- RHEB (Ras homolog, mTORC1 binding)
- RICTOR (RPTOR independent companion of MTOR complex 2)
- SGK1 (serum/glucocorticoid regulated kinase 1)
- SIRT1 (sirtuin 1)
- SKI (SKI proto-oncogene)
- SMAD2 (SMAD family member 2)
- SOS1 (SOS Ras/Rac guanine nucleotide exchange factor 1)
- STK11 (serine/threonine kinase 11)

Gene list: PMC5523853 F1
Study: PMC5523853
